# congenital muscular dystrophy-dystroglycanopathy type A5

Organism: Rattus norvegicus
Source: Rat Genome Database disease ontology annotations
Evidence codes: ISO sequence orthology

A congenital muscular dystrophy-dystroglycanopathy type A that has material basis in homozygous or compound heterozygous mutation in FKRP on 19q13.32.

Genes annotated directly (1):
- Fkrp (fukutin related protein): ISO from OMIM; ISO from ClinVar PMID:11592034

Identifier: DOID:0111241
Synonyms: congenital muscular dystrophy-dystroglycanopathy with brain and eye anomalies type A5; MDDGA5; muscular dystrophy-dystroglycanopathy (congenital with brain and eye anomalies), type A, 5; Walker-Warburg syndrome or muscle-eye-brain disease, FKRP-related
Parent terms: is a congenital muscular dystrophy-dystroglycanopathy type A
